Glioblastoma
Homo sapiens, Enrichr library Rare Diseases GeneRIF Gene Lists

Set type: genes associated with a disease
Resource: https://www.ncbi.nlm.nih.gov/gene/about-generif

Genes (136):
ACKR3, AKT1, AKT3, ANGPT2, APEX1, ATRX, BCL2, BCL2L1, BCL2L11, BECN1, BIRC5, BMI1, BRAF, CASP8, CCND1, CD274, CD44, CDKN1B, CEBPB, CHI3L1, CSPG4, CTNNB1, CXCL12, CXCR4, DLL4,
DNMT1, E2F1, E2F2, EGFR, ERBB2, ERN1, EZH2, FGF2, FOXM1, FOXO3, GJA1, GLI1, GSK3B, H3C1, HDAC6, HGF, HIF1A, HMGA2, HSPB1, IDH1, IDH2, IGFBP2, IL1B, IL6, ITGA5,
JAG1, JAK2, JUN, KDM1A, KDR, KLF4, KRAS, MAPK1, MAPK3, MET, MGMT, MIR10B, MIR124-1, MIR128-1, MIR130B, MIR145, MIR146A, MIR181A1, MIR203A, MIR205, MIR21, MIR296, MIR29A, MIR29B1, MIR31,
MIR338, MIRLET7A1, MMP2, MMP9, MSI1, MTDH, MTOR, MYC, NF1, NF2, NFKB1, NGFR, NOP53, NOTCH1, NOTCH2, NRAS, OLIG2, PAX6, PDCD1, PDCD4, PDPN, PIK3CA, PIK3CB, PKM, POLE,
POU5F1, PPARG, PRKAA1, PRKCA, PRKN, PROM1, PTEN, PTPN11, RAC1, RAD51, RELA, REST, RHOA, RND3, ROS1, RTEL1, SLC16A1, SLC7A11, SOX2, SOX9, SREBF1, STAT1, STAT3, TERT, TGFB1,
TGFBR2, TGM2, TNFSF10, TP53, TRIM3, TSPO, VEGFA, WNT5A, WWTR1, YAP1, ZEB1
